CALCIPOTRIENE-DOWN SARS-COV-2-UP-Cluster-2
Homo sapiens, Enrichr library Enrichr Users Contributed Lists 2020

Set type: gene lists contributed by users
Resource: https://maayanlab.cloud/Enrichr

Genes (46):
ACTN4, ARHGDIA, BCAR1, BCL3, BLVRB, BTBD2, CAPN1, CDK2AP2, CTSD, DDX54, DPP3, ECH1, EEF2, EIF3G, EIF4G1, FAM50A, FARSA, FASN, FASTK, FLII, FSTL3, G6PD, GAA, HSPBP1, ISOC2,
JUNB, JUP, KIF1C, KRT8, LMNA, PAF1, PLXNB2, POR, PPP1CA, PPP1R15A, PPP6R1, PRKCSH, PRRC2A, RAVER1, RRBP1, TGM2, TKT, UBE2S, ZC3H18, ZMIZ1, ZNF703
